# Congenital bilateral aplasia of vas deferens

Organism: Homo sapiens
Source: Enrichr library DisGeNET
Set type: genes associated with a disease
Resource: https://www.disgenet.org

Genes (17):
- ARTN (artemin)
- MGAM (maltase-glucoamylase)
- BCL2 (BCL2 apoptosis regulator)
- SEMG1 (semenogelin 1)
- TGFB1 (transforming growth factor beta 1)
- ADGRG2 (adhesion G protein-coupled receptor G2)
- PANK2 (pantothenate kinase 2)
- ELANE (elastase, neutrophil expressed)
- DDX4 (DEAD-box helicase 4)
- CXCL8 (C-X-C motif chemokine ligand 8)
- EDNRA (endothelin receptor type A)
- TGM4 (transglutaminase 4)
- TNF (tumor necrosis factor)
- SI (sucrase-isomaltase)
- CFTR (CF transmembrane conductance regulator)
- AGRP (agouti related neuropeptide)
- NTRK1 (neurotrophic receptor tyrosine kinase 1)
